Disease: mucopolysaccharidosis type 3B
Species: Homo sapiens
Database: GenCC gene-disease validity submissions
Identifier: MONDO:0009656

Genes (1):
- NAGLU (N-acetyl-alpha-glucosaminidase): definitive (autosomal recessive, ClinGen) PMID:8650226 PMID:9443875; strong (autosomal recessive, Genomics England PanelApp); strong (autosomal recessive, Labcorp Genetics (formerly Invitae)) PMID:9832037 PMID:10094189; definitive (autosomal recessive, Myriad Women's Health); 4 more
